Organism: Bos taurus
Source: Gene Ontology annotations
Aspect: molecular function
Evidence codes: IEA electronic annotation

Genes annotated directly: enables, IEA (4):
- CKB (creatine kinase B)
- CKM (creatine kinase, M-type)
- CKMT2 (creatine kinase, mitochondrial 2)
- CKMT1A (creatine kinase, mitochondrial 1A)

Further genes annotated to more specific terms (4):
- NME1 (non-metastatic cells 1, protein (NM23A) expressed in)
- NME2 (NME/NM23 nucleoside diphosphate kinase 2)
- NME3 (NME/NM23 nucleoside diphosphate kinase 3)
- NME6 (NME/NM23 nucleoside diphosphate kinase 6)

GO term: phosphotransferase activity, nitrogenous group as acceptor
Catalysis of the transfer of a phosphorus-containing group from one compound (donor) to a nitrogenous group (acceptor).
Identifier: GO:0016775
Parent terms: is a transferase activity, transferring phosphorus-containing groups
Child terms with annotated genes: creatine kinase activity (4); protein histidine kinase activity (4)
